large conductance calcium-activated potassium channel activity
Drosophila melanogaster, Gene Ontology annotations

Enables the transmembrane transfer of potassium by a channel with a unit conductance of 100 to 220 picoSiemens that opens in response to stimulus by concerted actions of internal calcium ions and membrane potential. Large conductance calcium-activated potassium channels are less sensitive to calcium than are small or intermediate conductance calcium-activated potassium channels. Transport by a channel involves catalysis of facilitated diffusion of a solute (by an energy-independent process) involving passage through a transmembrane aqueous pore or channel, without evidence for a carrier-mediated mechanism.

Identifier: GO:0060072
Synonyms: BK calcium-activated potassium channel activity; BK KCa channel activity; large conductance KCa channel activity
Parent terms: is a calcium-activated potassium channel activity
Aspect: molecular function
Evidence codes: IBA biological aspect of ancestor

Genes annotated directly (1):
- slo (slowpoke): enables, IBA
